Organism: Mus musculus
Source: Rat Genome Database disease ontology annotations
Evidence codes: IEP expression pattern

Genes annotated directly (1):
- Il1a (interleukin 1 alpha): IEP PMID:7835923

Disease: tick infestation
A parasitic ectoparasitic infectious disease that involves parasitic infestation of blood feeding ticks of the families Ixodidae and Argasidae on animals and humans. Ticks are vectors of a number diseases, including Lyme disease, Q fever, Colorado tick fever, tularemia, tick-borne relapsing fever, babesiosis, ehrlichiosis and tick-borne meningoencephalitis, as well as anaplasmosis in cattle and canine jaundice.
Identifier: DOID:4109
Synonyms: tick infestations
Parent terms: is a parasitic ectoparasitic infectious disease
